# IGF1R (insulin like growth factor 1 receptor)

Organism: Homo sapiens
Source: KEA3, Cheng.KSIN library
Content: kinase-substrate interactions compiled by Cheng and colleagues

Substrates (6):
- ADRB2 (adrenoceptor beta 2)
- CRK (CRK proto-oncogene, adaptor protein)
- CTTN (cortactin)
- MTA1 (metastasis associated 1)
- NFATC4 (nuclear factor of activated T cells 4)
- PDPK1 (3-phosphoinositide dependent protein kinase 1)
